abnormal atrium myocardial trabeculae morphology
Mus musculus, Mouse Genome Informatics, Mammalian Phenotype annotations of single-gene genotypes

any structural anomaly of the supporting bundles of muscular fibers lining the walls of the atria

Identifier: MP:0010581
Parent terms: is a abnormal myocardial trabeculae morphology; is a abnormal atrium myocardium morphology

Genes whose perturbation gives this phenotype (3):
- Dmd (dystrophin, muscular dystrophy): Dmd<mdx>/Y PMID:19535499; Dmd<mdx>/Dmd<mdx> PMID:19535499
- Cav3 (caveolin 3): Cav3<tm1Ncnp>/Cav3<tm1Ncnp> PMID:19535499
- Ntf3 (neurotrophin 3): Ntf3<tm1Par>/Ntf3<tm1Par> PMID:8841198
